periventricular stratum of r1Lim
Mus musculus (genes given as human orthologs), Harmonizome dataset Allen Brain Atlas Adult Mouse Brain Tissue Gene Expression Profiles

Set type: tissue
Association: gene-tissue associations by differential expression of gene across tissues
Measurement: gene expression by in situ hybridization

High expression (312):
MAOA, CBFB, DBH, SLC6A2, SMAD9, RPS18, PCM1, PPP2R2D, RAC3, TGFBR2, LARP4, RPS27A, UQCRFS1, FBXL2, EGFLAM, S100A13, PHF1, ADPRM, OVGP1, ISM1, UPP2, GARIN5A, METTL16, TMED10, HCRTR1,
MCRIP1, RPS2, SCGB3A1, FGFR1, SQLE, SEC23A, CCDC158, PRKAR2A, ACACA, SNX30, PNKP, SCRT2, RABEP1, FNDC8, NSD2, GTF2E1, TMX3, DNAJC25, JAG2, UGT1A6, GUK1, STBD1, ATXN10, CEPT1, GPC5,
BCAM, PTK6, EIF1AX, PFDN4, FLII, SCML4, LRRC24, BCHE, HCFC1R1, IGSF5, EMX2, HEATR5A, CYB561, DCUN1D5, S100A9, DNAH14, WWOX, GLRA2, LIPF, ARRB2, TYSND1, CASP9, MAST2, TMEM132C, CCT4,
PSME2, HSF5, HK1, ATP13A2, ODAM, IDH1, SPACA3, SREBF2, CGREF1, NMNAT1, PANX1, GLB1, CNDP2, SARAF, SLC23A3, DISP1, DYNC2LI1, IKBIP, RPS8, KLHL38, SYF2, RGS17, TECRL, WIPI2, RPL26,
LRRC46, PAIP2, TECR, C14orf119, PIM2, NPLOC4, SLC29A2, SLC35G2, SARS1, TTC1, VAMP4, ZSCAN26, SCAMP5, UNKL, SLC10A4, ZCCHC2, FTO, DPP7, RAB33B, CACYBP, NAE1, TC2N, TMEM8B, ALDOA, ACADL,
KRT34, TMEM87B, IL12A, ETF1, RP1, ITGA8, KANSL3, ONECUT1, CAND1, PCGF5, NUB1, AIDA, CRIP3, ZNF367, SPATA24, GGNBP2, TM9SF2, PGM1, IRX4, RRAGA, CDA, SPX, OSGIN2, MAPRE3, MAPK8IP3,
RTP2, MINAR2, SCOC, PMVK, PTP4A2, STX17, HAUS2, UBE2U, IDI1, MNX1, NT5C1A, HYPK, SELENOO, CPNE1, SHISA5, LPCAT1, CA9, TSPAN12, S100A8, TUBB3, IRX3, PREPL, TCN2, USP14, COPRS,
CRYGN, PLPP4, USP39, PLAA, PSMB9, CEP170B, TXNL4A, TSKU, XDH, NHLH2, AKAP14, BBS5, CLK3, H2BW2, DCAF5, SDHB, RLIM, MSMO1, MRPL9, CLINT1, USP9X, CPEB2, GNPNAT1, MYO1E, BMP6,
AKR1B1, DSG2, NGFR, ASB1, CAPN15, TMTC3, STON2, MRPS10, NQO2, SMG7, CSTA, KPNB1, ALG10, C5orf15, OSTN, SLC7A1, CFL2, SUPT16H, POGLUT1, KIDINS220, KPNA2, LLGL1, TRIM23, SLC35E3, TRMT112,
GMPPA, GTF2A1L, MCEMP1, PSMC2, HSPE1, NSG1, HYOU1, NSDHL, MEA1, BOLA1, RAB34, RGS13, SPTSSA, GPI, NME2, RPGRIP1L, RRP15, ISCA2, KLHL9, RIT2, ZWINT, TTC16, DECR2, TRIM36, TAF15,
RNF34, AGAP1, MTERF3, TIMM10, CYGB, RNF19A, SERPINE2, ING3, RPL35, SLC30A4, TPD52, CERS1, SRP14, ARHGEF11, PLS1, TXNRD1, TADA2B, MGRN1, VEGFB, GYG1, NIPSNAP1, FEM1B, BTBD7, SLC9B2, TMX2,
TMCO6, RCN2, TYW3, TMEM201, HDGFL3, PTDSS1, BBS2, SHOC2, DPM2, CFAP100, AFDN, UAP1L1, SLC9A6, ACP1, PTOV1, GZMH, GRK4, EDEM3, ITPKB, USP20, PCDHGC4, AKTIP, PCDHB1, LRRC43, TMED3,
PMM1, C8orf58, ATP11A, CREBRF, PTPN23, PCNX4, SLC29A4, EYA2, SNX10, RABGAP1, COMMD9, COPS3

Low expression (219):
CXCL13 EEFSEC ZSCAN20 MPZL2 PSMB8 INMT IL34 SLC66A1 AP5M1 NFYB MBL2 SLC44A3 AP4M1 FRZB LTF NLRX1 MED7 RBM39 PRSS23 SUSD6 DCTPP1 TMEM258 ACOT8 ASB6 PDGFD
CINP CWC15 DERL2 ZNF267 TLR6 CRYZ LYG1 LRRC40 VKORC1 HLF IL2RB SENP3 SPTB HIC1 PARP9 SPMIP5 DUOXA1 POU4F3 C19orf25 MYBPC2 RAB27A LMO7 TCL1A GTF3C5 OTOA
HIVEP2 COA8 TIPE1 ALPI GIN1 OR8H1 SSH2 KNG1 FBXO8 ALG9 RIN2 HABP2 C2 ZMAT5 GTF2E2 HNF4A XRCC2 TERB1 SRSF11 NRROS FANCD2 MGAT1 POMK CDH1 SNED1
TMPRSS11F SLC12A4 SAA2-SAA4 RETN AADAT OR11L1 HS1BP3 CCDC154 ATP6V0A4 ISY1-RAB43 EGFL6 MRPS31 BMP4 GNGT1 CNGA1 SORT1 CDK19 LRR1 OTUD6A ZNF148 ADAMTS13 FOXL1 OXGR1 FJX1 PLXNC1
DCXR IGFBP6 CLCA1 GCAT GPAT2 KDM8 ITM2B MDFIC ITGAM CSNK2A1 RBM4B HOXC12 WDR36 CD5 GPR155 WIPF1 DPT ZC3H12B NR4A1 NATD1 ZCCHC24 GRAP2 TAS2R13 ARHGEF25 KCNH6
CD300LB FMO1 HGFAC CCL22 PNMT ANGPT2 CPA1 SMYD1 MPG TMEM248 C1orf54 BNIP2 SFXN2 ILF2 CLDN18 ARPP19 GFPT2 ZNF346 ATF7IP2 MYOM3 MBNL2 TMEM245 CCN2 SECTM1 ABCF1
DNAJB11 SEPTIN1 ZFP41 IKZF4 BCL2L11 GEN1 ZNF613 SLC6A6 MTREX OCIAD2 COL22A1 SECISBP2L SEC63 MTX1 IL18 TMEM144 ZNF623 DTD2 TMEM181 SLC35E2B UNG SMTN ERN1 CCL2 RASL10A
DPYS CRY2 ABTB2 DIO2 PPP1R9B MTERF4 NOC2L MKLN1 LAMC1 EEPD1 AUP1 OR1I1 PAH JAM2 PELI1 CYB5R2 SH3YL1 CXCL10 SNX3 MUC15 KRIT1 PRKD3 TOR4A CRIP1 CDH19
PAN3 PLSCR1 CTC1 MAB21L3 PDE6A RINT1 PPEF2 ARHGAP19 CD38 HSD3B7 OR51F2 CAPN9 HSD3B1 UGGT2 TENM4 CAV1 ISLR2 LAIR1 ZCCHC9
